Organism: Homo sapiens
Source: Harmonizome dataset CCLE Cell Line Gene Expression Profiles
Set type: cell line
Association: gene-cell line associations by differential expression of gene across cell lines
Measurement: gene expression by microarray

High expression (416):
SLC7A6OS APTX DRG1 COPZ1 MED10 WDR74 CPSF4 DNAJA3 RNF25 MTERF1 CIAPIN1 TAS2R3 RTCB QTRT2 BNIP1 STX5 ECI1 BOD1 WHR1 THAP6 RBM18 ELP5 PTPDC1 THNSL2 FIP1L1
CMSS1 ALKBH1 CFAP263 CCT6B TSLIG2 E2F4 ARRDC4 UFSP1 MRRF GPN2 PRELID3A HMOX2 MSANTD4 B9D1 PAWR HDDC3 TXNL4B RAE1 COQ9 ABITRAM USP10 ALKBH3 DUSP11 AIMP2 SNHG15
ZNHIT2 PYCR1 NGRN CHCHD2 EMC8 GOT1 DGUOK ZNF408 NUBP2 SNHG8 GPT2 NELFE DMRT2 LOC100507443 MRPS17 KYAT3 IFT43 TIMM10B GCC1 LYSMD4 REXO4 MED19 CCT6A WDR73 CYB5D1
LARS1 FAM120AOS SESN3 ALOX12B DMRT3 NIP7 PSKH1 CCNB1IP1 COQ4 SELENOS TTC39B LOC401317 N4BP1 RPP25L NT5C C9orf85 KRT13 ZNF19 PRMT3 DNAJA2 DOLK ATG101 ZFPL1 PVT1 UQCC4
PNO1 LOC100507217 CNBP PCDH19 NRG1 PISD MED27 UTP4 SETD6 DUSP12 METTL22 LRRC59 MRPS11 SDR42E1 RRP12 EXOSC4 CASC2 MED17 MLYCD LOC401068 KARS1 XRRA1 MUTYH PAAF1 KRT10-AS1
PEX16 HCG18 NT5C1A FAM227B ASB3 GATAD1 RABEPK ZBTB11 MIS12 PUM3 NBR2 PDP1 DUS2 MRPL22 ATF3 RNF181 LINC01547 INTS12 MEF2A NIT1 SCO1 ACBD6 AMMECR1L RPP40 CYB5D2
STOML2 MAP1LC3B RP9 LOC100505870 AMD1 PSMD7 SYBU USP36 MIR205HG FAM120B APOBEC3D SURF6 SERP1 UBAC2-AS1 GTPBP4 EGFR WARS1 TRIM39 MYL5 LAMP3 NOB1 MRPL18 NOP56 TFG STAMBP
KRT10 FKBPL DYRK4 HIKESHI PRKAB2 DHRS7B PROKR2 GFPT1 SEC61A1 PTPRZ1 HMBS MRPL30 ZKSCAN5 MRPL36 SEC61B RNF41 IRX4 NUP88 BCL2L13 NSRP1 SURF2 ZBED8L YTHDC1 SMIM7 SPTY2D1
NFXL1 AKIP1 HSPA5 C4orf36 ASB7 LANCL2 LOC440028 MTAP LINC00901 KCTD5 C6orf120 TDRD5 UTP15 HSCB ZBED5 THOC6 MRM1 RRP9 SART1 RUFY1 LINC01816 TPH1 NMD3 THADA GLIS3-AS1
GTPBP2 POLR2G RUVBL1 ERFE MRPS18B MLNR SNU13 TIMM22 TRIB3 CCL16 NOP2 SUMF2 CYP51A1 PNPT1 NR2E1 MARK1 SAP130 FGF22 VTI1A KRT15 CBY1 MRPL49 PTCD2 BORCS5 PRDM13
PITPNA OASL SEC61G LRPPRC GORASP2 C15orf40 ZNF830 NOP58 POLR3C CEP57 HAS3 LPP-AS2 MROH9 PRPF6 RIOX2 BUD31 METTL1 DDX56 MRM3 KLHDC7B XPA USP39 EARS2 NIPSNAP2 TULP3
KATNB1 PEX11G NUDT16L1 MRPL10 FLJ41757 TSLP ZFAS1 BET1 BET1L NPL EOMES DDX49 CHCHD6 ZPR1 SPATA24 ATXN10 ZNF174 TMEM186 JMJD4 YARS2 NFX1 PCCB GTF2F2 LLPH PSME3
ALG2 DDIT3 NRBF2 KRCC1 CBX6 GMEB2 PHC3 KIAA0753 GRPEL2 SHMT2 OXLD1 LOC100129361 ZNF629 GHITM ZNF213 NPM3 LHX9 RNF121 TACO1 NMRAL1 PSAT1 ZNF556 ZFP64 TWNK SERPINB11
LIAS ARL5B SLC25A38 DCTN2 PFDN2 SLC3A2 TMEM216 ZFAND1 DYNC2H1 HDAC3 TRBV7-3 GEMIN4 SCGB1A1 CYP1B1-AS1 ORC5 ATG13 TRIM14 IL17D TIMCC MIR31HG GJA3 FAM216B CSNK2B CELSR1 LOC100507291
SUPT3H IRX1 ADPRHL1 LALBA DSG3 LINC00525 SOX1 EVC2 STX17 DHX8 YARS1 SNHG11 UNC50 PTPMT1 P2RY1 LOC100506530 YAE1 ATRAID AEN PRSS16 RNF40 RRN3 ZNF263 IFT57 PRICKLE1
FAHD2A CTAGE11P PRSS50 SF3B6 FOCAD FAHD1 IFNE KICS2 MRPS18A CCT4 TSSK3 ZMYND19 RUSF1 IL17RE UNC45A RPS14 FBXO28 RAB38 SNHG32 PSMG2 CSKMT METTL15 NPM1 CCDC174 ASCL3
SUPT7L YDJC MRPL3 RNF7 GPC3 PHOSPHO2 WDR25 MYG1 ST7L DNAAF5 AAAS GRHPR WDR43 ARPC5L GARIN5A OGFOD1

Low expression (135):
PRDM10, ADH1C, FAM50A, CALM1, SLC25A40, LOC100379224, MSMO1, EXOC5, PROK1, SKA1, LENG8, CYTH2, C14orf93, HTATSF1, CUL4B, MTM1, ZBTB44, ERI1, LOC253573, NDRG3, CTBP1, C4orf46, TBC1D2B, SLC4A2, PNKD,
CASP6, SUN2, SELENOT, ADAMTSL5, TOP1MT, KLHL8, OSGEPL1, LOC400548, INSIG1, GLYATL1, ALG6, TDRD6, TSPAN8, SIPA1, ENTHD1, TMEM164, LRRC45, LIG1, CETN1, DNAH7, IGFN1, BPGM, FLJ21369, CDH5, RAD54B,
FBXO33, ZBTB1, SMARCAD1, CEP44, CASP3, CHCHD1, IER3IP1, SLC26A4, FAM186A, RAB8A, KCTD7, SQLE, ME2, GPAT4, CPAMD8, ZNF341, SRGAP3-AS2, SUGP1, MMD, ABHD18, LARP7, ZBTB20-AS1, PRAC2, TCF19, ADAMTS16,
RRH, TMEM245, LAMTOR3, C1GALT1C1, SPTLC2, POLH, TIPE1, VPS13C, FLG, AGBL3, CDKN2D, RAD21, PPIP5K2, GPR88, KCNE5, PIP5K1C, ADAM10, RRM2, DBI, HACD3, NCAPD3, HIPK1, ACLY, TRPM7, ZGRF1,
NPRL2, GASK1A, TYK2, FAM20B, TMEM132B, CBR4, SMCO3, CENPI, CMPK1, RAB8B, HYAL4, ZMIZ1, BTD, PAPSS1, CHRNB1, ZNF587, KANK2, RBBP4, ARID3A, STX2, ZSCAN23, FAM111A, LINC00301, YWHAZ, GNAI2,
CGNL1, UNK, LNPK, ENTPD1, NOS2, LOC100130815, SECISBP2L, PPP2R5D, SUMO4, CCDC107

Gene list: KYSE450
disease: carcinoma, squamous cell (Cell Line Ontology, CLO_0007134)
